gga-miR-1704
Gallus gallus, miRDB v6.0

Method: targets predicted by MirTarget, scored from 50 to 100; a score above 80 is most likely real

Predicted targets, score 80 to 90 (161):
AATF ADAMTS15 ARID2 ARMH4 ARSA ASB10 ATRNL1 BEND5 BLOC1S5 BRPF3 BRWD3 C15orf62 C3orf18 CACNB2 CAMK2D CCSAP CDC14B CLCN6 CNGA1 CNNM2 COMMD10 CRY2 CSPG4B D2HGDH DCLK2
DCT DCUN1D1 DDX49 DENND5A DGKQ DIXDC1 DPF3 EHD3 EMC8 FAM120C FAM171B FBXL20 FBXW7 FOXK1 GABRA2 GDF2 GHRH GLIPR2 GNAT2 GOLPH3 GPR12 HDIP1 HGSNAT IKBKB IKZF2
ING3 INSIG2 KCNJ5 KCNK9 KERA KIAA0930 KIF1B KIF21B KLHL15 KRT7 KSR2 L3MBTL4 LCOR LRRCC1 LYAR MAL MAP2 MAP3K9 MAP4K4 MET MIS18A MMP16 MNT MYDGF NIPAL2
NOS1 NR4A2 NR6A1 NRP2 NSMF NUBP2 OLAH PCSK5 PHAX PHC3 PHRF1 PI4K2B PIK3C3 PJA2 PLCE1 PLD1 PLEKHD1 PLXDC2 PNLDC1 PNPLA4 POU2F1 PPARGC1A PPIF PRKAR2A PRKG1
PTAR1 PURG RAB39B RABEP1 RBM20 RC3H1 RGCCL RGS13 RNF114 RNF168 RRM2B SCN2B SDF2L1 SEC24C SEPTIN11 SH3PXD2A SLC1A2 SLC30A10 SLC4A4 SLC6A11 SLITRK6 SMIM15 SMYD3 SNAP23 SNX4
SORL1 SPATA13 SPRYD3 STAG1 STK11IP STK4 STRN STRN3 SYT11 TASOR THOC2 TMEM161B TMEM33 TMOD2 TOLLIP TP53BP1 TPD52L2 TRAPPC9 TRMT9B TSNARE1 U2SURP UBLCP1 UBXN7 UGGT1 VAPB
VAV3 WRNIP1 YME1L1 YWHAB ZBTB41 ZC3H6 ZDHHC23 ZFHX3 ZMAT4 ZNF346 ZNF608

Predicted targets, score 90 to 100 (79):
WBP4, WAPL, IQSEC3, PCDH17, LOC107051846, KIAA1958, DYL1, CD69L, TMEM245, SRPK1, RAB8A, FAM117B, BAG5, NTRK2, SLC45A4, PHF20L1, DLL1, TNPO1, PDXP, TBC1D4, NOBOX, ATP2B1, HIPK3, DCDC2, UBFD1,
PFKFB3, FGF19, BICD2, PFKFB4, USP31, PAK3, NOL12, SLC25A32, GNS, DEK, SRSF10, FUNDC1, XKR6, TRIM66, LIPA, ADGRL2, BTAF1, ASB1, MIGA2, ELK4, KLHL26, COL11A1, GART, KDM4C, VSTM4,
SOS2, AP1G1, ANK3, JPH1, BEND4, BNIP3, CAMSAP1, LRP1B, C2H9ORF30, MKL1, CCBE1, FBXL14, BICDL1, FIGN, WDTC1, PNKD, NAA15, C16orf52, DKC1, RGS9, DGKD, CUL2, DPAGT1, ARF4, CDK6,
SGK3, KDM4A, ATP2A2, FBXO48

Transcript models since retired from RefSeq, score 80 or more (89):
NM_204666 XM_001233497 XM_004935188 XM_004936544 XM_004936975 XM_004937551 XM_004937554 XM_004940831 XM_004941832 XM_004942651 XM_004942686 XM_004947920 XM_004949080 XM_004949235 XM_004949695 XM_015273653 XM_015273987 XM_015273997 XM_015275265 XM_015275266 XM_015275365 XM_015275946 XM_015276826 XM_015276955 XM_015276999
XM_015277074 XM_015277127 XM_015278182 XM_015278183 XM_015278297 XM_015278625 XM_015278708 XM_015279442 XM_015279443 XM_015280698 XM_015281819 XM_015281988 XM_015281989 XM_015282141 XM_015282469 XM_015282470 XM_015283435 XM_015283444 XM_015283699 XM_015283863 XM_015283950 XM_015283951 XM_015285441 XM_015285442 XM_015285483
XM_015285721 XM_015286718 XM_015286922 XM_015286924 XM_015286990 XM_015286992 XM_015286994 XM_015286995 XM_015290532 XM_015290534 XM_015290535 XM_015290536 XM_015290537 XM_015290538 XM_015290539 XM_015290540 XM_015290541 XM_015290911 XM_015291966 XM_015291967 XM_015292281 XM_015292286 XM_015292292 XM_015293232 XM_015293641
XM_015294874 XM_015294875 XM_015297558 XM_015297746 XM_015298118 XM_015299217 XM_015299230 XM_015299235 XM_015300025 XM_413805 XM_414938 XM_417224 XM_421969 XM_422589
